activation of NF-kappaB-inducing kinase activity
Homo sapiens, miEAA, miRPathDB GO Biological process mature

microRNAs (7):
- hsa-miR-141-3p
- hsa-miR-146a-5p
- hsa-miR-200a-3p
- hsa-miR-21-5p
- hsa-miR-34a-5p
- hsa-miR-875-5p
- hsa-miR-892b
